# phosphate-containing compound metabolic process

Organism: Sus scrofa
Source: Gene Ontology annotations
Aspect: biological process
Evidence codes: IBA biological aspect of ancestor; IEA electronic annotation; ISS sequence or structural similarity

The chemical reactions and pathways involving the phosphate group, the anion or salt of any phosphoric acid.

Genes annotated directly (2):
- PPA1 (inorganic pyrophosphatase 1): involved in, IEA; IBA
- TGFB1 (transforming growth factor beta 1): involved in, ISS; IEA

Genes annotated directly: involved in, IEA (5):
- EPM2A (EPM2A glucan phosphatase, laforin)
- ENPP1 (ectonucleotide pyrophosphatase/phosphodiesterase 1)
- PPA2 (inorganic pyrophosphatase 2)
- ENPP3 (ectonucleotide pyrophosphatase/phosphodiesterase 3)
- IMPA1 (inositol monophosphatase 1)

Further genes annotated to more specific terms (72):
AAK1, ATM, BPNT1, BPNT2, CAMK2D, CSNK1A1, DGKA, DGKD, DGKG, DGKI, DGKQ, DUSP29, EPHX2, FIG4, FOXO1, FYN, GALK1, GALK2, GNPTAB, GNPTG, IMPA2, INPP1, INPP5A, INPP5B, INPP5D,
INPP5E, INPP5F, INPP5J, INPP5K, INPPL1, JAK2, LOC100739485, LOC102161156, LOC106510645, MTM1, MTMR1, MTMR2, MTMR3, MTMR4, MTMR7, MTMR8, MTMR9, NEK6, OCRL, OXSR1, PCK1, PIP4P1, PIP4P2, PLPP1, PLPP2,
PLPP3, PLPP4, PLPP5, PLPP6, PLPPR1, PLPPR2, PLPPR3, PLPPR4, PLPPR5, PPP1CB, PPP2CA, PPP2R2A, PRKAA2, PRKACB, PTPN22, RBKS, SGPP1, SGPP2, SYK, SYNJ1, SYNJ2, TKFC

Identifier: GO:0006796
Synonyms: phosphate metabolism
Parent terms: is a metabolic process
Child terms with annotated genes: phosphorylation (26); dephosphorylation (48)
